Organism: Homo sapiens
Source: miEAA, miRWalk GO mature

microRNAs (28):
- hsa-miR-1-3p
- hsa-miR-10a-5p
- hsa-miR-124-3p
- hsa-miR-1303
- hsa-miR-130a-3p
- hsa-miR-133b
- hsa-miR-155-5p
- hsa-miR-16-5p
- hsa-miR-181b-5p
- hsa-miR-199a-3p
- hsa-miR-206
- hsa-miR-20a-5p
- hsa-miR-23b-3p
- hsa-miR-296-3p
- hsa-miR-30a-5p
- hsa-miR-31-5p
- hsa-miR-320a-3p
- hsa-miR-335-5p
- hsa-miR-340-5p
- hsa-miR-34a-5p
- hsa-miR-34b-3p
- hsa-miR-34b-5p
- hsa-miR-34c-5p
- hsa-miR-424-5p
- hsa-miR-449a
- hsa-miR-449b-5p
- hsa-miR-562
- hsa-miR-744-5p

microRNA set: GO0060665 regulation of branching involved in salivary gland morphogenesis by mesenchymal epithelial signaling
